Set: fat cell differentiation
Species: Homo sapiens
Database: Harmonizome dataset GO Biological Process Annotations 2025
Description: The process in which a relatively unspecialized cell acquires specialized features of an adipocyte, an animal connective tissue cell specialized for the synthesis and storage of fat. (Gene Ontology, GO_0045444)
Link: http://amigo.geneontology.org/amigo/term/GO:0045444
Set type: biological process
Association: gene-biological process associations from curated gene annotations
Measurement: association by literature curation

Genes (66):
ADGRF1, ADGRF5, ADIG, ADIPOQ, AKT2, ALOXE3, ATF5, BBS2, BBS4, BBS7, BBS9, BSCL2, C1QTNF3, CBY1, CEBPA, CIDEA, CLIP3, CTBP1, CTBP2, EGR2, EP300, ERAP1, FAM120B, FFAR2, FFAR4,
FITM1, FITM2, FOXO1, GATA2, GDF6, HMGA2, IL11, INHBB, KLF4, MAFB, MBD4, METRNL, MKKS, NR4A1, NR4A2, NR4A3, OSBPL11, OSBPL8, PER2, PID1, PPARG, PPARGC1A, PRDM16, PSMB8, SDF4,
SENP2, SIRT1, SLC39A13, SMAD6, SOX8, STEAP4, TCF7L2, TFAP2B, TMEM120A, TMEM120B, TRIM32, UCP1, WNT5B, ZBTB7A, ZFPM2, ZNF516
